# rno-miR-324-3p

Organism: Rattus norvegicus
Source: miRDB v6.0
Method: targets predicted by MirTarget, scored from 50 to 100; a score above 80 is most likely real

Predicted targets, score 80 to 90 (29):
- Abi2 (abl-interactor 2)
- Adamts4 (ADAM metallopeptidase with thrombospondin type 1 motif, 4)
- Ankrd46 (ankyrin repeat domain 46)
- Aqp4 (aquaporin 4)
- Atrn (attractin)
- B3galt2 (Beta-1,3-galactosyltransferase 2)
- Brms1l (BRMS1 like transcriptional repressor)
- Cmtm3 (CKLF-like MARVEL transmembrane domain containing 3)
- Cnr1 (cannabinoid receptor 1)
- Ddi2 (DDI proteasomal shuttling factor 2)
- Erlin2 (ER lipid raft associated 2)
- Gbp2 (guanylate binding protein 2)
- Ghr (growth hormone receptor)
- Gpr61 (G protein-coupled receptor 61)
- Igsf6 (immunoglobulin superfamily, member 6)
- Kcnc2 (potassium voltage-gated channel subfamily C member 2)
- Kgd4 (alpha-ketoglutarate dehydrogenase subunit 4)
- Klf10 (KLF transcription factor 10)
- Pank2 (pantothenate kinase 2)
- Parg (poly (ADP-ribose) glycohydrolase)
- Plcb1 (phospholipase C beta 1)
- Ppm1l (protein phosphatase, Mg2+/Mn2+ dependent, 1L)
- Prnp (prion protein)
- Slc30a6 (solute carrier family 30 member 6)
- Slc45a3 (solute carrier family 45, member 3)
- Ttc23 (tetratricopeptide repeat domain 23)
- Twf1 (twinfilin actin-binding protein 1)
- Wdhd1 (WD repeat and HMG-box DNA binding protein 1)
- Ythdc1 (YTH N6-methyladenosine RNA binding protein C1)

Predicted targets, score 90 to 100 (12):
Phf12 Rap2c Rab18 Piwil1 Mrrf Prep Cspg4b Sfpq Ina Zdhhc21 Nfat5 Sft2d2
